GO term: very long-chain fatty acid catabolic process
Species: Rattus norvegicus
Database: Gene Ontology annotations
Description: The chemical reactions and pathways resulting in the breakdown of a very long-chain fatty acid. A very long-chain fatty acid has an aliphatic tail containing more than 22 carbons.
Identifier: GO:0042760
Synonyms: very-long-chain fatty acid breakdown; very-long-chain fatty acid catabolic process; very-long-chain fatty acid catabolism; very-long-chain fatty acid degradation
Parent terms: is a very long-chain fatty acid metabolic process; is a fatty acid catabolic process
Aspect: biological process
Evidence codes: IBA biological aspect of ancestor; IEA electronic annotation; IMP mutant phenotype; ISO sequence orthology; ISS sequence or structural similarity

Genes annotated directly (5):
- Abcd1 (ATP binding cassette subfamily D member 1): involved in, IMP PMID:25043761; ISS; IBA; IEA; 1 more
- Abcd2 (ATP binding cassette subfamily D member 2): involved in, IMP PMID:25043761; ISS; IBA; IEA; 1 more
- Abcd3 (ATP binding cassette subfamily D member 3): involved in, IBA; IEA; ISO
- Slc27a2 (solute carrier family 27 member 2): acts upstream of or within, ISO
- Slc27a4 (solute carrier family 27 member 4): acts upstream of or within, ISO
